Organism: Homo sapiens
Source: Probes & Drugs

Targets (7):
- ADAM17 (ADAM metallopeptidase domain 17): biochemical pActivity 4.0
- CA2 (carbonic anhydrase 2): biochemical pActivity 5.11
- CA9 (carbonic anhydrase 9): biochemical pActivity 5.12
- LASB: biochemical pActivity 5.84
- MMP2 (matrix metallopeptidase 2): biochemical pActivity 4.47; cellular pActivity 4.47
- MMP9 (matrix metallopeptidase 9): biochemical pActivity 4.09; cellular pActivity 4.09
- NPTXR (neuronal pentraxin receptor): biochemical pActivity 5.02

Compound: PD180032
